# Charcot-Marie-Tooth disease dominant intermediate A

Organism: Homo sapiens
Source: Alliance of Genome Resources disease annotations
Evidence codes: IAGP association of genotype and phenotype

A Charcot-Marie-Tooth disease intermediate type that has material basis in variation in the region 10q24.1-q25.1.

Associated genes (1):
- GBF1 (golgi brefeldin A resistant guanine nucleotide exchange factor 1): implicated, IAGP

Identifier: DOID:0110202
Synonyms: autosomal dominant intermediate Charcot-Marie-Tooth disease type A; axonal Charcot-Marie-Tooth disease, type 2GG; Charcot-Marie-Tooth neuropathy, dominant intermediate A; Charcot-Marie-Tooth neuropathy, type 2GG; CMT2GG; CMTDIA
Parent terms: is a Charcot-Marie-Tooth disease intermediate type; is a autosomal dominant disease
